# intermembrane lipid transfer

Organism: Homo sapiens
Source: Harmonizome dataset GO Biological Process Annotations 2023
Set type: biological process
Association: gene-biological process associations from curated gene annotations
Measurement: association by literature curation

Genes (9):
- GLTP (glycolipid transfer protein)
- CERT1 (ceramide transporter 1)
- GLTPD2 (glycolipid transfer protein domain containing 2)
- PLEKHA8P1 (pleckstrin homology domain containing A8 pseudogene 1)
- CPTP (ceramide-1-phosphate transfer protein)
- ESYT1 (extended synaptotagmin 1)
- TTPA (alpha tocopherol transfer protein)
- BLTP1 (bridge-like lipid transfer protein family member 1)
- BLTP3B (bridge-like lipid transfer protein family member 3B)

Link: http://amigo.geneontology.org/amigo/term/GO_0120009
